Organism: Homo sapiens
Source: Harmonizome dataset Roadmap Epigenomics Histone Modification Site Profiles
Set type: histone modification site profile
Association: gene-histone modification site profile associations by modification of histone near gene in cell or tissue
Measurement: histone DNA-binding by ChIP-seq

Genes (81):
- LAG3 (lymphocyte activating 3)
- TMED10P1 (transmembrane p24 trafficking protein 10 pseudogene 1)
- PRKD3 (protein kinase D3)
- SNORD31 (small nucleolar RNA, C/D box 31)
- SNORA70B (small nucleolar RNA, H/ACA box 70B)
- SNORD87 (small nucleolar RNA, C/D box 87)
- MIR654 (microRNA 654)
- SNORD4B (small nucleolar RNA, C/D box 4B)
- MIR874 (microRNA 874)
- LRRC37B (leucine rich repeat containing 37B)
- PGBD5 (piggyBac transposable element derived 5)
- ZMAT2 (zinc finger matrin-type 2)
- MIR4636 (microRNA 4636)
- SNORD7 (small nucleolar RNA, C/D box 7)
- MIR769 (microRNA 769)
- SNORD127 (small nucleolar RNA, C/D box 127)
- MIR376B (microRNA 376b)
- LOC100507346 (uncharacterized LOC100507346)
- MIR376A1 (microRNA 376a-1)
- MIR641 (microRNA 641)
- ANP32A-IT1 (ANP32A intronic transcript 1)
- SNORD119 (small nucleolar RNA, C/D box 119)
- RPA4 (replication protein A4)
- PRG2 (proteoglycan 2, pro eosinophil major basic protein)
- SNORD88B (small nucleolar RNA, C/D box 88B)
- MIR103A2 (microRNA 103a-2)
- SNORD83B (small nucleolar RNA, C/D box 83B)
- SNORD66 (small nucleolar RNA, C/D box 66)
- KCNJ14 (potassium inwardly rectifying channel subfamily J member 14)
- TSSK4 (testis specific serine kinase 4)
- MIR320C1 (microRNA 320c-1)
- MIR127 (microRNA 127)
- SNORD115-47 (small nucleolar RNA, C/D box 115-47)
- MIR671 (microRNA 671)
- PHLPP2 (PH domain and leucine rich repeat protein phosphatase 2)
- MIR744 (microRNA 744)
- SNORD124 (small nucleolar RNA, C/D box 124)
- MIR5047 (microRNA 5047)
- FERMT3 (FERM domain containing kindlin 3)
- MIR4802 (microRNA 4802)
- RPS10P7 (ribosomal protein S10 pseudogene 7)
- ITIH3 (inter-alpha-trypsin inhibitor heavy chain 3)
- H4C9 (H4 clustered histone 9)
- MIR3121 (microRNA 3121)
- OCLM
- MIR1287 (microRNA 1287)
- GJB4 (gap junction protein beta 4)
- SNORD35A (small nucleolar RNA, C/D box 35A)
- ITPRIP (inositol 1,4,5-trisphosphate receptor interacting protein)
- GOLGA2P5 (GOLGA2 pseudogene 5)
- LOC100130705
- STPG4 (sperm-tail PG-rich repeat containing 4)
- C6orf163 (chromosome 6 open reading frame 163)
- MIR4653 (microRNA 4653)
- MIRLET7A2 (microRNA let-7a-2)
- SNORD42A (small nucleolar RNA, C/D box 42A)
- AGER (advanced glycosylation end-product specific receptor)
- PALM2AKAP2 (PALM2 and AKAP2 fusion)
- MDP1 (magnesium dependent phosphatase 1)
- ZG16 (zymogen granule protein 16)
- LINC00852 (long independently transcribed non-coding RNA 852)
- SNORD22 (small nucleolar RNA, C/D box 22)
- SNORD97 (small nucleolar RNA, C/D box 97)
- HNF1A-AS1 (HNF1A antisense RNA 1)
- PXDNL (peroxidasin like)
- RPL13P5 (ribosomal protein L13 pseudogene 5)
- MIR30E (microRNA 30e)
- MIR376A2 (microRNA 376a-2)
- MIR4672 (microRNA 4672)
- FKBP1AP1 (FKBP prolyl isomerase 1A pseudogene 1)
- MIR1236 (microRNA 1236)
- DSTNP2 (DSTN pseudogene 2)
- FAM174C (family with sequence similarity 174 member C)
- MIR4730 (microRNA 4730)
- KRT10 (keratin 10)
- CYCSP52 (CYCS pseudogene 52)
- MIR195 (microRNA 195)
- HRH4 (histamine receptor H4)
- MIR103B2 (microRNA 103b-2)
- SH3GL1P2 (SH3 domain containing GRB2 like 1, endophilin A2 pseudogene 2)
- KDM6B (lysine demethylase 6B)

Set: H3K36me3_Adult Liver
